Gene list: cell-substrate junction assembly
Species: Homo sapiens
Database: Harmonizome dataset GO Biological Process Annotations 2025
Description: The aggregation, arrangement and bonding together of a set of components to form a junction between a cell and its substrate. (Gene Ontology, GO_0007044)
Link: http://amigo.geneontology.org/amigo/term/GO:0007044
Set type: biological process
Association: gene-biological process associations from curated gene annotations
Measurement: association by literature curation

Genes (30):
- ACTN1 (actinin alpha 1)
- ACTN2 (actinin alpha 2)
- ACTN3 (actinin alpha 3)
- ARHGAP6 (Rho GTPase activating protein 6)
- ARHGEF7 (Rho guanine nucleotide exchange factor 7)
- BCR (BCR activator of RhoGEF and GTPase)
- CDH11 (cadherin 11)
- COL17A1 (collagen type XVII alpha 1 chain)
- CTTN (cortactin)
- DLC1 (DLC1 Rho GTPase activating protein)
- DST (dystonin)
- FERMT2 (FERM domain containing kindlin 2)
- FN1 (fibronectin 1)
- ITGA6 (integrin subunit alpha 6)
- ITGB4 (integrin subunit beta 4)
- LAMC1 (laminin subunit gamma 1)
- PEAK1 (pseudopodium enriched atypical kinase 1)
- PIP5K1A (phosphatidylinositol-4-phosphate 5-kinase type 1 alpha)
- PLEC (plectin)
- PTPRK (protein tyrosine phosphatase receptor type K)
- RCC2 (regulator of chromosome condensation 2)
- RHOD (ras homolog family member D)
- SORBS1 (sorbin and SH3 domain containing 1)
- SRC (SRC proto-oncogene, non-receptor tyrosine kinase)
- TAOK2 (TAO kinase 2)
- TESK2 (testis associated actin remodelling kinase 2)
- THSD1 (thrombospondin type 1 domain containing 1)
- THY1 (Thy-1 cell surface antigen)
- TRIP6 (thyroid hormone receptor interactor 6)
- WHAMM (WASP homolog associated with actin, golgi membranes and microtubules)
